Set: MP_ABNORMAL_LYMPHATIC_SYSTEM_PHYSIOLOGY
Species: Mus musculus
Database: MSigDB 2026.2.Mm, Mammalian Phenotype Ontology
Description: any functional anomaly of the interconnected system of spaces, organs and vessels between body tissues and organs through which fluid, fats, proteins, and lymphocytes are transported to the bloodstream as lymph, and microorganisms and other debris are removed from tissues
Exact source: MP:0010368

Members (60):
Sema3f Itga9 Coro1c Npat Clec1b Capza2 Dmxl2 Mdfic Nrp2 Sh3pxd2a Prmt7 Slc5a7 Mybphl Tent5c Tie1 Morc2a Chst11 Ehbp1l1 Trim45 Pth1r Atg16l1 Efnb2 Lyve1 Psph Cbx6
Cpt2 B9d2 Pdzk1 Xpnpep1 Fut8 Celf4 Setd5 Flt4 Prox1 Adcy9 Crim1 Pdpn Foxc2 Heg1 H13 Hmgxb3 Flvcr2 Traf6 Cfap53 Myo9a Ppp1r13b Actn4 Zmynd11 1700067K01Rik Gm5544
Rala Ogdh Vegfc Col4a2 Brd2 Kifbp 4933434E20Rik Pierce1 Smg9 Trappc9
